# autosomal recessive nonsyndromic deafness 23

Organism: Rattus norvegicus
Source: Rat Genome Database disease ontology annotations
Evidence codes: ISO sequence orthology; ISS sequence or structural similarity

An autosomal recessive nonsyndromic deafness that is characterized by prelingual onset with severe to profound, stable hearing loss and has material basis in mutation in the PCDH15 gene on chromosome 10q21.

Genes annotated directly (1):
- Pcdh15 (protocadherin related 15): ISO from CTD; ISO from OMIM; ISO from ClinVar PMID:11398101; 1 more

Identifier: DOID:0110481
Synonyms: autosomal recessive deafness 23; AUTOSOMAL RECESSIVE NONSYNDROMIC HEARING LOSS 23; DFNB23
Parent terms: is a autosomal recessive nonsyndromic deafness
